# Metabolic Brain Diseases, Inborn

Organism: Mus musculus
Source: Rat Genome Database disease ontology annotations
Further genes annotated only to more specific terms: 398
Evidence codes: IMP mutant phenotype; ISO sequence orthology

Brain disorders resulting from inborn metabolic errors, primarily from enzymatic defects which lead to substrate accumulation, product reduction, or increase in toxic metabolites through alternate pathways. The majority of these conditions are familial, however spontaneous mutation may also occur in utero.

Genes annotated directly (6):
- Sco2 (SCO2 cytochrome c oxidase assembly protein): ISO from CTD PMID:23345593
- Folr1 (folate receptor alpha): ISO from CTD PMID:19732866
- Mc2r (melanocortin 2 receptor): ISO PMID:12213892; ISO PMID:8094489
- Glul (glutamate-ammonia ligase): ISO from CTD PMID:16267323
- Ndufs4 (NADH:ubiquinone oxidoreductase core subunit S4): IMP PMID:18396137
- Ndufaf2 (NADH:ubiquinone oxidoreductase complex assembly factor 2): ISO from CTD PMID:16200211

Identifier: DOID:9005683
Synonyms: Central Nervous System Inborn Metabolic Diseases; Central Nervous System Inborn Metabolic Disorders; CNS Metabolic Disorders, Inborn; Familial Metabolic Brain Diseases; Familial Metabolic Disorders, Brain; Inborn Errors of Metabolism, Brain
Parent terms: is a inherited metabolic disorder; is a Metabolic Brain Diseases
Child terms with annotated genes: mevalonic aciduria (5); 2-hydroxyglutaric aciduria (4); cerebral creatine deficiency syndrome 1 (4); homocarnosinosis (1); CST3-related cerebral amyloid angiopathy (3); branched-chain keto acid dehydrogenase kinase deficiency (1); oculocerebrorenal syndrome (3); Refsum disease (12); adrenoleukodystrophy (13); Hartnup disease (1); Menkes disease (3); Lesch-Nyhan syndrome (2); MERRF Syndrome (12); pyruvate decarboxylase deficiency (8); pyruvate carboxylase deficiency disease (2); Leigh disease (73); MELAS syndrome (37); Wilson disease (45); Asparagine Synthetase Deficiency (2); ENCEPHALOPATHY, PORPHYRIA-RELATED (1); Microphthalmia and Mental Deficiency (2); Recurrent Metabolic Crises with Variable Encephalomyopathic Features and Neurologic Regression (2); Lysosomal Storage Diseases, Nervous System (68); Hereditary Central Nervous System Demyelinating Diseases (56); Encephalopathy due to Defective Mitochondrial and Peroxisomal Fission (3); Zellweger syndrome (31); homocystinuria (20); urea cycle disorder (19); glycine encephalopathy (7); maple syrup urine disease (7); hyperlysinemia (3); tyrosinemia (5); phenylketonuria (17); galactosemia (9)
